Set: SCAF11
Species: Homo sapiens
Database: Harmonizome dataset Pathway Commons Protein-Protein Interactions
Description: SR-related CTD-associated factor 11.  (NCBI Entrez Gene Database, 9169)
Link: http://www.ncbi.nlm.nih.gov/gene/9169
Set type: interacting protein
Association: protein-protein associations from low-throughput or high-throughput protein-protein interaction data
Measurement: association by data aggregation

Genes (284):
ACLY, AIMP2, ALYREF, AQR, ARHGEF2, ASF1A, ATXN1L, BARD1, BCLAF1, BMI1, BUD31, CAMK2G, CAPRIN1, CCAR1, CELF2, CHEK1, CIRBP, CKAP5, CNBP, CPSF1, CPSF2, CPSF3, CPSF6, CPSF7, CSDE1,
CSTF1, CSTF3, CUL4A, CWF19L1, DARS1, DAZAP1, DBR1, DDX1, DDX17, DDX21, DDX3X, DDX5, DDX6, DHX15, DHX8, DHX9, DIS3, EIF3A, EIF3B, EIF3C, EIF3D, EIF3E, EIF3F, EIF3G, EIF3H,
EIF3I, EIF3K, EIF3L, EIF3M, EIF4B, EIF4G1, EIF4H, ELAVL1, EPRS1, ERH, EWSR1, FUBP1, FUBP3, FUS, FXR1, G3BP1, G3BP2, GEMIN5, GTF2I, H1-2, H4C6, HDLBP, HMGB1, HMGB2, HMGB3,
HNRNPA0, HNRNPA1, HNRNPA2B1, HNRNPA3, HNRNPAB, HNRNPD, HNRNPDL, HNRNPF, HNRNPH1, HNRNPH3, HNRNPK, HNRNPL, HNRNPLL, HNRNPM, HNRNPR, HNRNPU, HNRNPUL1, HSD17B4, HSPA8, IARS1, ILF2, ILF3, KARS1, KCNAB1, KCNAB2,
KHDRBS1, KHSRP, KIFC1, KPNA2, LARP1, LARP4B, LARS1, LDHA, LGR4, LIG3, LRPPRC, LSM12, LSM14A, LSM2, LSM3, LSM4, LSM6, LSM7, MAP1S, MAP4, MARK2, MARK3, MATR3, MPG, MPO,
MSH2, MSH3, MSH6, MTDH, MTHFD1L, MTREX, NAA38, NONO, NRF1, NUCLEOLIN, NUDT16, NUDT21, NXF1, PABPC1, PABPC4, PABPN1, PARP1, PCBP1, PCBP2, PHF3, PNO1, POLD1, POLD2, POLD3, POLDIP3,
POLG2, PRKDC, PRMT1, PRRC2A, PRRC2C, PSEN1, PSPC1, PTBP1, PTBP3, PUF60, QARS, RAMAC, RARS1, RASAL3, RAVER1, RBM10, RBM14, RBM15, RBM22, RBM26, RBM27, RBM3, RBM39, RBM4, RBM42,
RBMX, RECQL, RFC1, RFC2, RFC4, RNMT, RPA1, RPL17, RPL22, RPL23, RPL23A, RPL24, RPL26, RPL27A, RPL31, RPL32, RPL35, RPL36A, RPL37, RPL38, RPL6, RPS10, RPS11, RPS12, RPS13,
RPS14, RPS15A, RPS17, RPS18, RPS2, RPS21, RPS23, RPS24, RPS25, RPS26, RPS27, RPS28, RPS29, RPS3, RPS3A, RPS4X, RPS6, RPS7, RPS8, RPS9, RPSA, RTCB, RTRAF, SERBP1, SF3B1,
SF3B2, SF3B3, SFPQ, SHMT2, SIRT7, SLIRP, SMARCAL1, SND1, SNRNP200, SNRNP70, SNRPB2, SNRPD1, SNRPD2, SREK1, SRP14, SRP9, SRPK1, SRSF1, SRSF11, SRSF2, SRSF3, SRSF4, SRSF5, SRSF6, SRSF7,
SSB, SSBP1, STAT3, STRAP, SUB1, SUMO2, SYMPK, SYNCRIP, TAF15, TARDBP, TFAM, THRAP3, TIA1, TIAL1, TRIM25, TRMT112, TRMT6, TRMT61A, TSN, TUBB, TXN, U2AF1, U2AF2, UBAP2L, UBC,
USP10, XAB2, XRCC1, XRCC5, XRCC6, YTHDF2, ZFP91, ZNF787, ZRANB2
